Gene set: renal system process involved in regulation of blood volume
Species: Homo sapiens
Database: Harmonizome dataset GO Biological Process Annotations
Description: A slow mechanism of blood pressure regulation that responds to changes in pressure resulting from fluid and salt intake by modulating the quantity of blood in the circulatory system. (Gene Ontology, GO_0001977)
Link: http://amigo.geneontology.org/amigo/term/GO:0001977
Set type: biological process
Association: gene-biological process associations from curated gene annotations
Measurement: association by literature curation

Genes (16):
HSD11B2, UTS2R, CYP4F12, F2R, ADORA1, F2RL1, GAS6, PTPRO, GJA1, GJA5, CYP4A11, EMP2, CYP11B2, CYP4F2, PDGFB, UTS2
